GO term: central nervous system neuron axonogenesis
Species: Gallus gallus
Database: Gene Ontology annotations
Description: Generation of a long process from a neuron whose cell body resides in the central nervous system. The process carries efferent (outgoing) action potentials from the cell body towards target cells.
Identifier: GO:0021955
Parent terms: is a axonogenesis; part of central nervous system neuron development
Child terms with annotated genes: central nervous system projection neuron axonogenesis (6)
Aspect: biological process
Evidence codes: IBA biological aspect of ancestor; IEA electronic annotation

Genes annotated directly (3):
- B4GALT5 (beta-1,4-galactosyltransferase 5): involved in, IEA
- B4GALT6 (beta-1,4-galactosyltransferase 6): involved in, IEA
- SPAST (spastin): involved in, IBA

Further genes annotated to more specific terms (6):
DRAXIN EPHA4 EPHB2 KIF1BP NFIB SLIT2
